Organism: Homo sapiens
Source: miEAA, miRBase Seed family mature

microRNAs (1):
- hsa-miR-3161

microRNA set: UGAUAAG
